# regulation of viral genome replication (GO:0045069)

Organism: Rattus norvegicus
Source: miEAA, GO Annotations indirect mature

microRNAs (6):
- rno-miR-378a-5p
- rno-miR-1-3p
- rno-miR-34a-5p
- rno-miR-378a-3p
- rno-miR-16-5p
- rno-miR-15b-5p
